# L-aspartate catabolic process

Organism: Gallus gallus
Source: Gene Ontology annotations
Aspect: biological process
Evidence codes: IBA biological aspect of ancestor; IEA electronic annotation

The chemical reactions and pathways resulting in the breakdown of L-aspartate.

Genes annotated directly (3):
- ASS1 (argininosuccinate synthase 1): involved in, IEA
- GOT1 (glutamic-oxaloacetic transaminase 1): involved in, IEA
- GOT2 (glutamic-oxaloacetic transaminase 2): involved in, IBA; IEA

Identifier: GO:0006533
Synonyms: aspartate breakdown; aspartate catabolism; aspartate degradation
Parent terms: is a aspartate metabolic process; is a amino acid catabolic process; is a dicarboxylic acid catabolic process; is a proteinogenic amino acid catabolic process
